GO term: N-acetylgalactosamine-6-sulfatase activity
Species: Bos taurus
Database: Gene Ontology annotations
Description: Catalysis of the hydrolysis of the 6-sulfate groups of the N-acetyl-D-galactosamine 6-sulfate units of chondroitin sulfate and of the D-galactose 6-sulfate units of keratan sulfate.
Identifier: GO:0043890
Synonyms: acetylgalactosamine 6-sulfatase activity; galactose-6-sulfate sulfatase activity; N-acetyl-D-galactosamine-6-sulfate 6-sulfohydrolase activity; N-acetylgalactosamine 6-sulfatase activity; N-acetylgalactosamine-6-sulfate sulfatase activity
Parent terms: is a sulfuric ester hydrolase activity
Aspect: molecular function
Evidence codes: IEA electronic annotation

Genes annotated directly (1):
- GALNS (galactosamine (N-acetyl)-6-sulfatase): enables, IEA
